long QT syndrome 5
Homo sapiens, GenCC gene-disease validity submissions

Identifier: MONDO:0013372

Genes (1):
- KCNE1 (potassium voltage-gated channel subfamily E regulatory subunit 1): definitive (autosomal dominant, Ambry Genetics); limited (autosomal dominant, ClinGen) PMID:1939241 PMID:9201970; strong (autosomal dominant, Labcorp Genetics (formerly Invitae)) PMID:19862833; limited (autosomal dominant, G2P); 1 more
